Compound: nisoldipine
Species: Homo sapiens
Database: DrugCentral

Targets (11):
- CACNA1H (calcium voltage-gated channel subunit alpha1 H): pKi 5.337; ion channel
- CACNA1C (calcium voltage-gated channel subunit alpha1 C): gating inhibitor; mechanism of action; pIC50 7.1; ion channel
- SCN3A (sodium voltage-gated channel alpha subunit 3): pIC50 4.59; ion channel
- CYP1A2 (cytochrome P450 family 1 subfamily A member 2): pIC50 6; enzyme
- CACNA1D (calcium voltage-gated channel subunit alpha1 D): blocker; mechanism of action; ion channel
- KCNH2 (potassium voltage-gated channel subfamily H member 2): pIC50 4.638; ion channel
- SCN2A (sodium voltage-gated channel alpha subunit 2): pIC50 4.59; ion channel
- ADORA2A (adenosine A2a receptor): pKi 5.642; gpcr
- SCN1A (sodium voltage-gated channel alpha subunit 1): pIC50 4.59; ion channel
- CACNA1A (calcium voltage-gated channel subunit alpha1 A): ion channel
- ADORA3 (adenosine A3 receptor): pKi 5.395; gpcr
